Gene list: PMC7500592-pone.0239551.s001.xlsx-L48 down-DEG L48 Down-Regulated
Species: Homo sapiens
Database: Enrichr library Rummagene signatures
Study: PMC7500592
Set type: gene sets mined from supplementary tables of open-access papers
Resource: https://rummagene.com/

Labelled down (831):
ABCC2 ABLIM1 ACBD7 ACYP1 ADAMTS12 ADAMTS16 ADAMTS3 ADAMTS4 ADAMTSL1 ADGRB3 ADRA1B AIFM2 AKR1B10 AKR1B15 AKR1C1 AKR1C2 AKR1C3 AKR1C4 ALDH18A1 ALDH1L2 ALG10 ALG10B ALPK1 ALPK2 ALYREF
ANAPC13 ANG ANGPT1 ANGPTL2 ANK2 ANKFN1 ANLN ANP32A ANP32CP AOX1 APOBEC3B APOBEC3D APOBEC3F APOBEC3G APOBEC3H APOH APOL1 APOL2 APOL6 AQP9 ARAP2 ARF4 ARHGAP11A ARHGAP19 ARHGAP31
ARHGEF6 ARPC1B ARRDC4 ARSI ASF1B ASNS ASPM ASS1 ATAD2 ATAD5 ATG4A ATP1B1 ATP8B3 ATR AURKA AURKB AXL B3GNT5 BCCIP BCHE BDH2 BID BIRC3 BIRC5 BLK
BLM BLTP3A BMAL2 BNIP1 BOLA3 BORA BRCA1 BRCA2 BUB1 BUB1B C1RL C3AR1 CA9 CABYR CACNB4 CALCRL CAMKMT CAP2 CAPS2 CASP1 CCDC186 CCDC34 CCDC74A CCDC74B CCDC80
CCL2 CCNA2 CCNB1 CCNB2 CCND3 CCNE2 CCNF CCPG1 CD2 CD274 CDC20 CDC25A CDC25C CDC45 CDC6 CDC7 CDCA2 CDCA3 CDCA5 CDCA8 CDIN1 CDK1 CDK2 CDKN3 CDR2
CEBPG CENPA CENPE CENPF CENPH CENPI CENPK CENPN CENPO CENPQ CENPU CENPW CEP128 CEP152 CEP20 CEP41 CEP55 CEP70 CEP85 CFH CFI CHAC1 CHEK1 CHN1 CHST3
CIART CILK1 CIP2A CISH CIT CKAP2 CKAP2L CKAP4 CKS1B CKS2 CLEC11A CLIC1 CLOCK CLSPN CMC2 CMKLR2 CNIH2 CNOT9 CNTRL COA6 COBLL1 COG7 COL1A2 COL5A1 COPB2
COPZ2 COQ3 COX18 CPAP CPED1 CPM CPS1 CPSF2 CRABP2 CREB3L1 CRY1 CRYBG1 CSNK1G1 CTDSPL CTNNAL1 CTPS2 CUL5 CUTC CYTH4 DBF4 DBN1 DCLRE1A DCPS DDIAS DDX46
DDX60 DENND1B DEPDC1 DEPDC1B DERA DGAT2 DIAPH3 DLGAP5 DNAJB11 DNAJB5 DNAJC12 DNAJC22 DPYSL3 DRP2 DSN1 DTL DTYMK DUSP19 E2F1 E2F5 E2F8 ECT2 EFCAB11 EHD3 EIF2B2
ELF5 ELMO1 ELOVL6 EMP2 ENG EPB41L2 EPB41L4B EPHA2 ERCC4 EREG ERGIC2 ESCO2 EXO1 EXOSC8 EXOSC9 EZR F11R F2RL2 F3 FAABTP FADS2 FAIM2 FAM13C FAM167A FAM204A
FAM234B FANCA FANCD2 FANCG FANCI FAS FAXDC2 FBXL17 FBXO43 FBXO5 FCGR2A FEN1 FGF7 FHIP1A FIGN FKBP7 FOXM1 FPGT FPGT-TNNI3K FSBP FSCN1 GABRA3 GALNT5 GAS2L3 GBP1
GBP2 GBP3 GCLM GCNT2 GCOM1 GGH GINS1 GINS2 GLIPR1 GMNC GOLT1B GOT1 GP1BB GPER1 GPR180 GPR19 GPR3 GPR85 GPSM2 GPT2 GPX8 GRAMD1C GSAP GSTCD GTF3C6
GTSE1 H2BC13 HASPIN HAUS1 HDGF HDGFL3 HELLS HES1 HFE HGF HINT3 HIRIP3 HJURP HMG20A HMGB2 HMGB3 HMGN5 HMMR HPSE HROB HS3ST3A1 HSPB1 HSPB8 IBTK IDE
IDH2 IFI44L IFIH1 IFIT1 IFIT1B IFITM1 IFITM2 IFITM3 IGFBP6 IL13RA2 IL15 IL1A IL1R1 IL20RB IL31RA IL7 IL7R ILF2 INCENP IPO8 IQCJ IQCJ-SCHIP1 IQGAP3 IRF1 JADE1
JADE2 JAM2 JPT2 KANK1 KATNAL1 KAZALD1 KCNE4 KCNT2 KDELR3 KDM2B KIF11 KIF14 KIF15 KIF18A KIF18B KIF20A KIF20B KIF22 KIF23 KIF24 KIF2C KIF4A KIF4B KIFC1 KLHL4
KMT5A KNL1 KNSTRN KNTC1 KPNA2 LARS2 LCLAT1 LCTL LGALS1 LIG4 LIN9 LMAN2L LMNB1 LMO1 LMO7 LNX1 LOX LOXL1 LOXL3 LRR1 LRRC34 LRRC49 LRRC8D LRRIQ1 LRRTM4
LSM1 LSM3 LSM5 LTBP4 LUM LZIC MAD2L1 MAGED1 MANEA MANSC1 MAP1B MAP3K20 MAP3K7CL MAPK10 MAPRE3 MARK1 MAST4 MATN2 MBNL3 MBOAT1 MCCC2 MCEE MCM3 MCM4 MCM5
MCM6 MCM8 MCPH1 MCTS1 MED8 MEF2C MELK METTL4 METTL5 MFAP2 MGP MICA MICB MILR1 MIS18A MIS18BP1 MKI67 MLLT11 MMS22L MND1 MNS1 MOCOS MORN4 MPP4 MR1
MRPL13 MRPL22 MRPL23 MRPL3 MRPL39 MRPS18C MSI2 MSRB3 MTA3 MTBP MTHFD2 MTMR2 MTO1 MTUS2 MTX3 MX1 MX2 MXRA8 MYBL1 MYBL2 MYCBP MYD88 MYLK MYOF MYOZ2
MYPN MYZAP MZT1 NADK2 NAV3 NCAPD2 NCAPG NCAPG2 NCAPH NDC1 NDC80 NDP NDRG4 NDUFA9 NDUFAF5 NEDD1 NEIL3 NEK2 NEK3 NES NFATC2 NFE2 NHLRC2 NIBAN1 NIF3L1
NLRP1 NLRP3 NMI NMU NNT NPR2 NQO1 NRIP3 NRXN2 NSD2 NTNG1 NUCB2 NUCKS1 NUF2 NUP205 NUP37 NUSAP1 NXPE3 OAS1 OCIAD2 ORC1 ORC6 P2RY6 P3H4 P3R3URF
PADI3 PALLD PALMD PARP14 PARP2 PARP8 PARP9 PARPBP PATJ PAX6 PBK PCBD1 PCDHB16 PCDHB6 PCLAF PCOLCE2 PCYT1B PDCD1LG2 PDCD2L PDE5A PDGFRB PDXP PER2 PER3 PFN2
PHF19 PHGDH PIGK PIK3R3 PIMREG PINLYP PIR PLCL2 PLEKHA2 PLK1 PLK4 PLPBP POGLUT3 POLA2 POLD3 POLE2 POLQ POLR2M POLR3G PON2 POU6F1 PPIL1 PPP2R2B PRC1 PRDM1
PRDX2 PRIM1 PRLR PRORP PRPS1 PRR11 PRR5L PRRG4 PSAT1 PSMA1 PSMA3 PSMA4 PSMB2 PSMB3 PSMC3IP PSMD1 PSMD11 PSMD14 PSME3IP1 PSRC1 PTCHD4 PTN PTPA PTPN22 PTTG1
PTTG2 PTTG3P PUS10 PUS7L PXDC1 PYCR1 QPCT RAB7B RABL3 RACGAP1 RAD51 RAD51AP1 RAD51B RAD54B RAD54L RANBP3L RARG RBM14 RBM14-RBM4 RCAN1 RDH11 RDM1 RECQL REEP4 RFC3
RFC4 RFTN2 RFWD3 RFX5 RGS20 RHNO1 RHOBTB1 RIN3 RNASE4 RNASEH2A RNF167 RNF214 RPA3 RPL39L RRM1 RRM2 RTKN2 RUMY1 RUMY2 RUMY3 RUMY4 S100A13 S100A16 S100A3 SACK1D
SAMD12 SAMD9L SASS6 SCARA3 SCFD2 SCLT1 SCN2A SDC1 SEC13 SEC23A SEC24A SEC24D SELL SEMA3A SENP1 SENP7 SEPTIN5 SEPTIN8 SERPINA1 SERPINB7 SERPINH1 SGCD SGO1 SGO2 SH3BP1
SH3BP2 SHC1 SHCBP1 SHLD3 SHTN1 SIGLEC15 SIX4 SKA1 SKA2 SLC10A7 SLC14A1 SLC16A4 SLC16A7 SLC22A5 SLC25A33 SLC25A35 SLC25A43 SLC39A10 SLC39A7 SLC7A5 SLF1 SLFN11 SLFN12 SLFN12L SLFN13
SMC2 SMC4 SNRPA1 SNRPF SNRPG SNRPGP15 SNUPN SORBS2 SPAG5 SPARC SPC25 SPDL1 SPRED3 SRGN SRPRB SSX1 SSX2 SSX2B SSX2IP SSX3 SSX4 SSX4B SSX5 SSX6P SSX7
SSX8P SSX9P ST8SIA5 STIL STMN1 STON2 SUV39H1 SYTL2 TACC3 TANGO6 TARS2 TBC1D8B TBL1XR1 TCERG1 TCF19 TDO2 TGFA THY1 TIGAR TIMM21 TIMP4 TK1 TLR3 TLR4 TLR6
TMCO4 TMEM117 TMEM126A TMEM143 TMEM154 TMEM214 TMEM237 TMEM255A TMEM45A TMEM62 TMPO TMX3 TNC TNFAIP2 TNFRSF9 TNFSF10 TNFSF13B TNIP3 TNNI3K TOM1L1 TOMM40L TOP2A TPK1 TPX2 TRAPPC13
TREM1 TRIM14 TRIM34 TRIM6 TRIP13 TROAP TRPC4 TSEN15 TSLIG3B TSPAN1 TSPAN13 TSPAN4 TTC32 TTF2 TTK TUBA4A TXNIP TXNRD2 TYMS TYRO3 UBA7 UBE2C UBE2S UBE2T UHRF1
USP1 USP18 USP41P USP5 VAMP4 VAMP5 VBP1 VEPH1 VPS45 VPS54 VRK1 VRK2 WARS1 WDHD1 WDR76 XAF1 XPOT XRCC2 XRCC4 YIF1A YIF1B ZC4H2 ZGRF1 ZNF107 ZNF208
ZNF532 ZNF729 ZNF91 ZNF99 ZWILCH ZWINT
